Curated Gene Ontology annotations of one organism
Evidence codes: EXP inferred from experiment

ribose 1,5-bisphosphate isomerase activity (molecular function, GO:0043917)
- Htur_0571 (Ribose 1,5-bisphosphate isomerase): enables, EXP PMID:36434094

Organism: Haloterrigena turkmenica DSM 5511
